Organism: Pseudomonas aeruginosa PAO1
Source: Gene Ontology annotations
Aspect: molecular function
Evidence codes: IEA electronic annotation

Genes annotated directly (1):
- PA0366: enables, IEA

GO term: coniferyl-aldehyde dehydrogenase [NAD(P)+] activity
Catalysis of the reaction: coniferyl aldehyde + H2O + NAD(P)+ = ferulate + NAD(P)H + H+.
Identifier: GO:0050269
Parent terms: is a aldehyde dehydrogenase [NAD(P)+] activity
